Disease: familial expansile osteolysis
Species: Xenopus tropicalis
Database: Alliance of Genome Resources disease annotations
Description: A bone remodeling disease characterized by increased bone remodeling with osteolytic lesions mainly affecting the appendicular skeleton, bone pain, pathological fractures, childhood onset of conductive hearing loss, and premature tooth loss that has material basis in heterozygous mutation in the TNFRSF11A gene on chromosome 18q21.33.
Identifier: DOID:0111542
Synonyms: EOF; FEO; HEPOD; hereditary expansile polyostotic osteolytic dysplasia; McCabe disease
Parent terms: is a autosomal dominant disease; is a Osteolysis
Evidence codes: IEA electronic annotation

Associated genes (1):
- tnfrsf11a (tumor necrosis factor receptor superfamily member 11a): implicated via orthology, IEA based on TNFRSF11A (Hsa)
